Transcription factor: PATZ1 (POZ/BTB and AT hook containing zinc finger 1)
Organism: Homo sapiens
Source: TFLink, small- and large-scale evidence (part 2 of 2)

Targets, continued:
MPP2, MPP3, MPRIP, MPST, MPZL2, MRM1, MROH6, MRPL1, MRPL18, MRPL20, MRPL22, MRPL30, MRPL36, MRPL38, MRPL40, MRPL41, MRPL42, MRPL44, MRPL48, MRPL50, MRPL51, MRPL54, MRPL55, MRPL57, MRPS14,
MRPS15, MRPS18A, MRPS2, MRPS26, MRPS27, MRPS31, MRPS34, MRPS35, MRPS5, MRTFB, MSANTD2, MSANTD3, MSH3, MSH5, MSH6, MSL1, MSMO1, MSRB1, MSRB2, MST1, MSX1, MSX2, MT1X, MTA2, MTA3,
MTARC1, MTARC2, MTCL1, MTCL3, MTERF1, MTERF4, MTF1, MTF2, MTFP1, MTFR1L, MTG1, MTHFD2L, MTHFR, MTHFSD, MTIF2, MTIF3, MTM1, MTMR1, MTMR14, MTMR4, MTMR7, MTNAP1, MTPAP, MTRES1, MTRF1,
MTRF1L, MTRFR, MTSS2, MTX1, MTX2, MTX3, MUC1, MUL1, MUS81, MVD, MX1, MXD3, MXI1, MYBBP1A, MYBL1, MYCBP2, MYCL, MYD88, MYG1, MYH10, MYH9, MYL11, MYL5, MYL6B, MYLIP,
MYLK, MYNN, MYO10, MYO19, MYO1A, MYO1B, MYO1C, MYO5C, MYO7A, MYO9A, MYORG, MYPN, MYPOP, MYSM1, MZF1, MZT2A, MZT2B, N4BP2L1, N4BP3, NAA16, NAA30, NAA38, NAA40, NAA60, NAA80,
NAB1, NAB2, NABP1, NABP2, NACA, NACAD, NADK, NADK2, NAF1, NAGA, NAGK, NAGLU, NAIF1, NAMPT, NANOS1, NANOS3, NAP1L4, NAPA, NAPB, NAPRT, NARF, NAT9, NATD1, NBEA, NBEAL1,
NBEAL2, NBL1, NBN, NBPF1, NBPF11, NBPF12, NBPF19, NBPF9, NCAM1, NCAPD2, NCAPD3, NCAPG2, NCBP3, NCKAP5L, NCOA1, NCOA2, NCOA3, NCOA4, NCOA5, NCOA7, NCOR2, NCR3LG1, NCS1, NCSTN, NDE1,
NDEL1, NDRG1, NDRG4, NDUFA10, NDUFA2, NDUFA7, NDUFAB1, NDUFAF3, NDUFB11, NDUFB7, NDUFC1, NDUFS1, NDUFS3, NDUFS6, NDUFV2, NDUFV3, NEBL, NECAB2, NECTIN1, NEFL, NEIL1, NEIL2, NEK10, NEK5, NEK8,
NELFA, NELFB, NELFE, NELL2, NEMP1, NEMP2, NENF, NEO1, NES, NET1, NEU1, NEU3, NEURL1B, NEURL2, NEURL3, NEXN, NF1, NFAT5, NFATC1, NFATC3, NFATC4, NFE2L1, NFE2L2, NFIA, NFIB,
NFIC, NFIX, NFKB2, NFKBIB, NFKBID, NFKBIL1, NFKBIZ, NFYA, NFYC, NGLY1, NGRN, NHLRC3, NHS, NIBAN1, NIBAN2, NICOL1, NID1, NIM1K, NINJ1, NIPA2, NIPAL1, NIPAL3, NKAIN1, NKAIN2, NKAIN4,
NKIRAS1, NKIRAS2, NKRF, NKTR, NKX2-1, NKX2-2, NKX2-5, NKX6-1, NLE1, NLGN1, NLGN2, NLRP1, NMB, NME4, NMNAT1, NMNAT3, NMRK1, NMT2, NNT, NOG, NOL12, NOL4, NOL4L, NONO, NOP16,
NOP2, NOP56, NOP9, NOS1AP, NOSIP, NOTCH2, NOTCH2NLA, NOXA1, NOXO1, NPAS1, NPAS3, NPAT, NPC1, NPDC1, NPHP3, NPHS1, NPL, NPLOC4, NPM1, NPPB, NPPC, NPR1, NPRL3, NQO2, NR1D2,
NR1H2, NR1H3, NR2C2, NR2E1, NR2F1, NR2F2, NR2F6, NR3C1, NR4A1, NR4A2, NRBP1, NRDE2, NRG2, NRGN, NRIP1, NRIP2, NRM, NRN1L, NRP1, NRSN2, NRXN2, NSA2, NSD1, NSD2, NSD3,
NSG1, NSMCE2, NSMCE4A, NSUN2, NSUN6, NT5DC3, NTAN1, NTAQ1, NTF3, NTHL1, NTMT1, NTN1, NTN3, NTNG2, NTPCR, NTRK1, NTS, NUAK2, NUB1, NUBP1, NUBPL, NUCB2, NUCKS1, NUDT14, NUDT18,
NUDT19, NUDT2, NUDT3, NUDT4, NUDT4B, NUDT9, NUF2, NUMBL, NUP107, NUP133, NUP155, NUP37, NUP43, NUP58, NUP98, NUS1, NUSAP1, NUTF2, NXN, NXPE3, NXPH4, NYAP1, OAF, OARD1, OAT,
OAZ1, OCC1, OCIAD1, OCIAD2, OCRL, ODAD1, ODAD3, ODC1, ODF2, ODF2L, ODR4, OGA, OGDH, OGFOD2, OGFR, OGFRL1, OIP5, OLFML2B, OLIG2, ONECUT1, ONECUT2, OPN3, OPRL1, ORAI2, ORAI3,
ORC4, ORC6, ORMDL1, ORMDL2, ORMDL3, OSBP2, OSBPL10, OSBPL11, OSBPL1A, OSBPL2, OSBPL3, OSBPL7, OSBPL9, OSGEPL1, OSGIN1, OSMR, OSR2, OSTF1, OSTM1, OTOG, OTUB2, OTUD1, OTUD4, OTUD7B, OTULIN,
OTULINL, OVCA2, OXCT1, OXLD1, P2RX2, P2RY2, P3H1, P3H4, P4HA1, P4HB, PAAF1, PAAT, PABPC1, PABPC1L, PABPC4, PACRG, PACRGL, PACS1, PAFAH1B1, PAFAH1B3, PAFAH2, PAICS, PAIP2, PAK2, PAK4,
PALD1, PALM2AKAP2, PALS1, PAM, PAMR1, PAN3, PANK1, PANK2, PANK3, PANX1, PAPLN, PAQR4, PARD6A, PARK7, PARL, PARN, PARP1, PARP11, PARP12, PARP16, PARP2, PARP4, PARP6, PARP8, PARPBP,
PATJ, PATZ1, PAXIP1, PAXX, PBK, PBX1, PBX2, PBX3, PBX4, PCBD2, PCBP2, PCBP3, PCBP4, PCCA, PCDH1, PCDH18, PCDH9, PCF11, PCGF1, PCGF5, PCGF6, PCID2, PCIF1, PCK2, PCLAF,
PCM1, PCMT1, PCMTD2, PCNT, PCNX2, PCOLCE, PCSK4, PCSK5, PCSK6, PCSK7, PCTP, PCYOX1, PDCD10, PDCD11, PDCD4, PDCD6, PDCD7, PDE10A, PDE4A, PDE4B, PDE4D, PDE4DIP, PDE5A, PDE6D, PDE7A,
PDE8A, PDF, PDGFC, PDGFD, PDHA1, PDIA5, PDIA6, PDIK1L, PDK1, PDK2, PDK3, PDLIM1, PDLIM2, PDLIM5, PDLIM7, PDP1, PDP2, PDPN, PDPR, PDS5A, PDS5B, PDXDC1, PDXK, PDZD2, PDZD7,
PEAK1, PEDS1, PEDS1-UBE2V1, PEG10, PELI1, PELI3, PELP1, PEPD, PER1, PER3, PEX11A, PEX12, PEX19, PEX3, PEX39, PEX6, PFKFB3, PFKFB4, PFKL, PFKM, PFN1, PFN2, PGAM1, PGAP1, PGAP2,
PGAP4, PGBD1, PGBD5, PGD, PGK1, PGM1, PGM2, PGM2L1, PGM5, PGP, PGRMC1, PGRMC2, PHACTR4, PHB1, PHC1, PHC2, PHC3, PHETA1, PHF1, PHF10, PHF13, PHF14, PHF19, PHF21A, PHF23,
PHF24, PHF3, PHIP, PHKA2, PHKB, PHLDA1, PHLDA3, PHLDB1, PHLDB2, PHOSPHO2, PHPT1, PHYH, PHYHIP, PHYKPL, PI4KA, PIAS1, PIAS3, PIAS4, PICK1, PIDD1, PIERCE1, PIERCE2, PIEZO1, PIGC, PIGH,
PIGM, PIGO, PIGP, PIGQ, PIGW, PIGX, PIGZ, PIK3AP1, PIK3CA, PIK3CD, PIK3R1, PIK3R3, PIK3R4, PIK3R5, PIKFYVE, PIM1, PIM2, PIMREG, PIN1, PIN4, PINX1, PIP4K2B, PIP4P2, PISD, PITPNB,
PITPNC1, PITPNM1, PITRM1, PJA1, PJA2, PJVK, PKD1, PKD1L2, PKDCC, PKIB, PKIG, PKM, PKMYT1, PKN1, PKN2, PKN3, PKNOX1, PKP2, PLA2G15, PLAU, PLAUR, PLBD2, PLCG1, PLCG2, PLCH1,
PLCL2, PLCXD1, PLCXD2, PLD2, PLD3, PLEC, PLEKHA3, PLEKHA4, PLEKHA6, PLEKHA7, PLEKHB1, PLEKHF1, PLEKHG1, PLEKHG2, PLEKHG4, PLEKHG5, PLEKHH1, PLEKHH2, PLEKHH3, PLEKHM1, PLEKHM3, PLEKHO1, PLEKHO2, PLIN3, PLIN5,
PLK3, PLK4, PLOD1, PLPBP, PLPP1, PLPP3, PLPP5, PLSCR1, PLSCR3, PLTP, PLXNA3, PLXNA4, PLXNB2, PLXND1, PMAIP1, PMEL, PMEPA1, PML, PMM2, PMP22, PMS1, PMS2, PNCK, PNISR, PNKP,
PNPLA6, PNPLA7, PNPLA8, PNPO, PNRC1, PNRC2, POC5, PODXL, POFUT2, POFUT4, POGLUT3, POGZ, POLA2, POLD3, POLD4, POLDIP2, POLDIP3, POLE, POLE3, POLG, POLG2, POLH, POLL, POLM, POLR1D,
POLR1F, POLR1G, POLR2A, POLR2B, POLR2D, POLR2G, POLR2H, POLR2I, POLR2J3, POLR3E, POLR3H, POM121C, POMP, PON2, POP4, POPDC3, POU2F1, POU2F2, POU3F1, POU3F2, POU4F1, POU6F1, PPA1, PPA2, PPARG,
PPAT, PPCDC, PPFIA1, PPFIA4, PPFIBP1, PPHLN1, PPIA, PPIG, PPIL4, PPIL6, PPIP5K2, PPM1B, PPM1D, PPM1F, PPM1J, PPM1K, PPP1CC, PPP1R11, PPP1R12A, PPP1R12C, PPP1R13L, PPP1R14B, PPP1R15B, PPP1R16A, PPP1R1C,
PPP1R26, PPP1R35, PPP1R3E, PPP1R3F, PPP1R9A, PPP1R9B, PPP2CA, PPP2R1A, PPP2R2A, PPP2R2D, PPP2R3C, PPP2R5A, PPP2R5B, PPP2R5C, PPP3R1, PPP4R1, PPP4R3A, PPP4R3B, PPP5D1P, PPP6C, PPP6R1, PPP6R2, PPP6R3, PPT2, PPTC7,
PRAG1, PRDM10, PRDM11, PRDM16, PRDM2, PRDM4, PRDM5, PRDX1, PRDX3, PRDX6, PRELID1, PRELID2, PRELID3A, PRICKLE1, PRICKLE2, PRIM2, PRKAA1, PRKAA2, PRKACA, PRKACB, PRKAG1, PRKAG2, PRKAR1A, PRKAR1B, PRKCB,
PRKCD, PRKCE, PRKCQ, PRKCSH, PRKCZ, PRKG1, PRKN, PRKRA, PRKRIP1, PRMT1, PRMT2, PROCR, PRORP, PROSER1, PROSER3, PRPF31, PRPF4, PRPF40A, PRPF40B, PRPF6, PRPS1, PRPS2, PRR14, PRR14L, PRR29,
PRR3, PRR36, PRR7, PRRC1, PRRC2A, PRRG2, PRRT1, PRRT2, PRRX2, PRSS23, PRSS27, PRSS35, PRSS36, PRSS8, PRXL2C, PSAP, PSD, PSD3, PSEN2, PSENEN, PSIP1, PSMB10, PSMB7, PSMC2, PSMC3IP,
PSMC4, PSMD10, PSMD11, PSMD12, PSMD3, PSMD4, PSMD6, PSMD7, PSME2, PSME3IP1, PSME4, PSMG1, PSMG2, PSPH, PSRC1, PSTK, PTCD1, PTCH1, PTCH2, PTEN, PTGER2, PTGR2, PTK6, PTK7, PTMA,
PTMS, PTOV1, PTP4A1, PTPA, PTPMT1, PTPN1, PTPN11, PTPN13, PTPN14, PTPN21, PTPN4, PTPN6, PTPN9, PTPRD, PTPRF, PTPRG, PTPRH, PTPRO, PTPRS, PTPRU, PTRH1, PTX3, PUDP, PUF60, PUM1,
PURB, PUSL1, PVR, PXDC1, PXMP2, PXN, PYCR2, PYGL, PYGO2, PYROXD1, QDPR, QKI, QNG1, QPCTL, QPRT, QRFPR, QRICH1, QSOX1, QTGAL, R3HCC1, R3HDM2, RAB10, RAB11A, RAB11B, RAB11FIP1,
RAB11FIP4, RAB11FIP5, RAB14, RAB15, RAB1A, RAB1B, RAB21, RAB23, RAB24, RAB26, RAB27B, RAB29, RAB2A, RAB2B, RAB33B, RAB34, RAB37, RAB3D, RAB3GAP1, RAB3IL1, RAB40B, RAB4B, RAB5A, RAB5B, RAB5IF,
RAB7A, RAB8A, RABEP1, RABGEF1, RABGGTA, RAC3, RACGAP1, RAD1, RAD17, RAD18, RAD21, RAD23B, RAD50, RAD51, RAD51AP2, RAD51D, RAD54B, RAD54L, RAG1, RAI1, RAI14, RALB, RALGDS, RALY, RANBP1,
RANBP10, RANBP17, RANBP9, RAP1GAP2, RAPGEF3, RAPH1, RARA, RARG, RASA1, RASA2, RASA3, RASAL1, RASD2, RASEF, RASGRP1, RASGRP4, RASIP1, RASL10A, RASL10B, RASL11B, RASSF1, RASSF10, RASSF2, RASSF3, RASSF6,
RAVER1, RAVER2, RBBP4, RBBP5, RBCK1, RBFA, RBFOX2, RBFOX3, RBL1, RBL2, RBM10, RBM12, RBM14, RBM15, RBM20, RBM26, RBM28, RBM3, RBM39, RBM4, RBM42, RBM7, RBM8A, RBMS1, RBMS2,
RBMXL1, RBPJ, RBPMS, RBX1, RC3H1, RC3H2, RCAN1, RCAN3, RCC1, RCHY1, RCN1, RCN2, RCOR1, RCOR3, RDH10, RDH14, RDX, REEP5, REEP6, REL, RELA, RELB, RELT, REPIN1, RER1,
RERE, RERG, RESF1, RETREG2, RETREG3, REV1, REV3L, REX1BD, REXO1, REXO4, RFESD, RFFL, RFK, RFLNA, RFPL2, RFTN1, RFX2, RFX3, RFX5, RFXANK, RFXAP, RGCC, RGL1, RGMA, RGMB,
RGS10, RGS12, RGS14, RGS16, RGS19, RGS3, RGS5, RGS9, RHBDD1, RHBDD2, RHBDD3, RHBDF1, RHBDF2, RHCE, RHEB, RHOA, RHOBTB1, RHOBTB2, RHOBTB3, RHOC, RHOG, RHOQ, RHOT1, RHOT2, RIC8B,
RICTOR, RILPL1, RILPL2, RIMKLB, RIMS2, RIMS3, RING1, RIPK4, RITA1, RLF, RMC1, RMDN2, RMI1, RMND1, RMND5B, RMP64, RNASE4, RNASEH2A, RNASET2, RND2, RNF10, RNF103, RNF114, RNF121, RNF122,
RNF123, RNF126, RNF130, RNF138, RNF14, RNF141, RNF145, RNF149, RNF150, RNF152, RNF157, RNF168, RNF170, RNF182, RNF187, RNF19A, RNF2, RNF207, RNF213, RNF214, RNF215, RNF216, RNF217, RNF220, RNF31,
RNF32, RNF34, RNF38, RNF39, RNF40, RNF41, RNF43, RNF7, RNFT2, RNPEP, RNPS1, ROBO3, ROCK1, ROM1, ROR1, ROR2, RPA2, RPE, RPF2, RPGR, RPGRIP1, RPIA, RPL10A, RPL15, RPL22,
RPL23, RPL23A, RPL24, RPL26, RPL26L1, RPL3, RPL31, RPL35, RPL36, RPL37, RPL5, RPL6, RPL7, RPLP1, RPLP2, RPP38, RPRD1A, RPRD2, RPRM, RPS16, RPS17, RPS19, RPS2, RPS21, RPS27A,
RPS28, RPS4X, RPS6KA3, RPS6KA6, RPS6KB2, RPTOR, RPUSD1, RPUSD2, RRAGA, RRAGC, RRAGD, RRAS, RREB1, RRM1, RRM2, RRM2B, RRP1, RRP12, RRP8, RSBN1, RSPH1, RSPH3, RSPRY1, RSRC1, RSRC2,
RTEL1, RTEL1-TNFRSF6B, RTF1, RTKN, RTL10, RTL5, RTL8A, RTN3, RTN4, RUFY2, RUFY3, RUMY2, RUNDC3A, RUNDC3B, RUNX1, RUNX2, RUNX3, RUSC1, RUSC2, RUSF1, RUVBL1, RUVBL2, RXYLT1, RYR2, S100A10,
S100A11, S100A14, S100A2, S100PBP, S1PR1, S1PR2, SAC3D1, SACK1B, SACK1E, SACK1G, SALL1, SALL2, SAMD10, SAMD11, SAMD13, SAMD4B, SAMM50, SAMTOR, SAPCD2, SAR1A, SAR1B, SARAF, SARNP, SART3, SAT1,
SAT2, SAXO1, SAXO2, SBF2, SBK1, SBNO1, SBNO2, SCAF11, SCAF4, SCAMP1, SCAMP2, SCAMP3, SCARA3, SCG3, SCLY, SCMH1, SCML1, SCN1B, SCN8A, SCN9A, SCNM1, SCO1, SCO2, SCRN2, SCRN3,
SCYL2, SCYL3, SDC1, SDCCAG8, SDE2, SDF4, SDHA, SDHAF2, SDHAF4, SDHC, SDK2, SEC11A, SEC11C, SEC14L1, SEC14L2, SEC22A, SEC22C, SEC23A, SEC24C, SEC61A1, SEC62, SECISBP2, SELENOF, SELENOI, SELENOW,
SEMA3A, SEMA3B, SEMA3C, SEMA4D, SEMA6A, SEMA6C, SEMA6D, SENP1, SENP2, SENP3, SENP6, SEPTIN1, SEPTIN10, SEPTIN11, SEPTIN2, SEPTIN3, SEPTIN4, SEPTIN6, SEPTIN7, SEPTIN8, SEPTIN9, SERF2, SERGEF, SERHL2, SERP1,
SERPINE2, SERPINI1, SERTAD2, SERTAD3, SERTAD4, SERTM1, SESN1, SET, SETBP1, SETD1A, SETD4, SETD5, SETD6, SETD9, SETDB1, SETDB2, SETMAR, SETX, SEZ6, SF3B5, SFI1, SFMBT1, SFN, SFPQ, SFR1,
SFRP4, SFRP5, SFSWAP, SFT2D1, SFT2D2, SFXN2, SGCB, SGK1, SGK3, SGMS1, SGO2, SGPL1, SGSM1, SGSM2, SGSM3, SH2B1, SH2B2, SH2B3, SH2D3A, SH2D3C, SH2D5, SH2D7, SH3BGRL3, SH3BP1, SH3BP5,
SH3D19, SH3GL2, SH3GLB2, SH3KBP1, SH3PXD2A, SH3RF1, SH3RF2, SHANK2, SHARPIN, SHBG, SHC1, SHC2, SHC4, SHCBP1, SHISA5, SHKBP1, SHLD3, SHOC2, SHTN1, SIAH1, SIDT1, SIDT2, SIGMAR1, SIK2, SIK3,
SIL1, SIN3A, SINHCAF, SIPA1L3, SIRAL2, SIRT1, SIRT2, SIRT6, SIVA1, SIX1, SIX2, SIX5, SKA3, SKAP1, SKAP2, SKIC2, SKIC3, SKIDA1, SKIL, SKP1, SLC11A2, SLC12A2, SLC12A4, SLC12A5, SLC12A6,
SLC12A7, SLC12A9, SLC16A10, SLC16A14, SLC16A2, SLC16A4, SLC16A5, SLC16A6, SLC18B1, SLC19A1, SLC1A3, SLC1A4, SLC1A5, SLC20A1, SLC20A2, SLC22A11, SLC22A23, SLC22A4, SLC22A5, SLC23A2, SLC24A4, SLC25A10, SLC25A12, SLC25A16, SLC25A23,
SLC25A25, SLC25A29, SLC25A30, SLC25A32, SLC25A35, SLC25A36, SLC25A37, SLC25A42, SLC25A44, SLC25A45, SLC25A51, SLC25A53, SLC25A6, SLC27A1, SLC27A3, SLC27A4, SLC29A2, SLC2A1, SLC2A10, SLC2A11, SLC2A4, SLC2A6, SLC30A10, SLC30A4, SLC30A7,
SLC32A1, SLC33A1, SLC35A1, SLC35A4, SLC35B2, SLC35D1, SLC35D3, SLC35D4, SLC35E1, SLC35E2A, SLC35E4, SLC35F1, SLC35G1, SLC36A1, SLC36A4, SLC37A3, SLC38A10, SLC38A12, SLC38A2, SLC39A1, SLC39A10, SLC39A11, SLC39A3, SLC39A7, SLC39A9,
SLC3A2, SLC41A1, SLC41A2, SLC41A3, SLC43A1, SLC43A2, SLC44A1, SLC44A2, SLC46A1, SLC49A4, SLC4A1AP, SLC4A3, SLC4A7, SLC4A8, SLC50A1, SLC61A1, SLC66A1, SLC66A3, SLC67A2, SLC68A1, SLC6A1, SLC6A6, SLC6A8, SLC71A3P, SLC7A1,
SLC7A6, SLC7A8, SLC8A2, SLC9A2, SLC9A5, SLC9A6, SLC9A7, SLCO4A1, SLCO4C1, SLF2, SLIT3, SLK, SLU7, SLX9, SMAD1, SMAD2, SMAD3, SMAD4, SMAD5, SMAD7, SMAP1, SMARCA4, SMARCC1, SMARCD2, SMARCE1,
SMC6, SMCHD1, SMCO4, SMCR8, SMDT1, SMG6, SMG7, SMG9, SMIM10, SMIM10L1, SMIM12, SMIM13, SMIM14, SMIM22, SMIM7, SMNDC1, SMO, SMOX, SMPD1, SMPD2, SMPD3, SMPD4, SMPDL3B, SMS, SMTNL2,
SMUG1, SMYD4, SNAP23, SNAP29, SNAP47, SNAP91, SNAPC2, SNAPC3, SNAPC5, SNAPIN, SNCAIP, SNCB, SND1, SNED1, SNF8, SNRK, SNRNP70, SNRPA, SNRPA1, SNRPD2, SNTB2, SNTG2, SNU13, SNUPN, SNX10,
SNX11, SNX12, SNX25, SNX27, SNX3, SNX33, SNX6, SNX7, SOBP, SOCS2, SOCS4, SOCS5, SOCS6, SOCS7, SOD2, SOHLH2, SOS1, SOS2, SOWAHC, SOX7, SOX8, SOX9, SP1, SP3, SP6,
SP7, SPACA5, SPACA9, SPAG16, SPAG4, SPAG5, SPAG7, SPAG9, SPART, SPAST, SPATA12, SPATA13, SPATA20, SPATA24, SPATA2L, SPATA33, SPATA7, SPATS2, SPATS2L, SPC24, SPCS1, SPECC1L, SPEF2, SPESP1, SPG21,
SPHK1, SPHK2, SPINDOC, SPINT1, SPINT2, SPIRE1, SPMIP8, SPNS2, SPOCD1, SPOCK2, SPOUT1, SPPL3, SPRED1, SPRED2, SPRED3, SPRING, SPRY1, SPRY2, SPRY4, SPRYD4, SPRYD7, SPSB1, SPSB2, SPTAN1, SPTBN1,
SPTBN4, SPTY2D1, SQSTM1, SRA1, SRC, SRCAP, SRD5A1, SRD5A3, SREBF2, SRF, SRFBP1, SRGAP2C, SRGAP3, SRP14, SRPK1, SRPRA, SRPRB, SRPX, SRR, SRRD, SRRM2, SRRM5, SRSF1, SRSF10, SRSF11,
SRSF12, SRSF2, SRSF4, SRSF7, SRSF9, SRXN1, SS18L2, SSBP2, SSBP3, SSBP4, SSR4, SSTR2, SSTR5, SSX2IP, ST3GAL2, ST3GAL4, ST3GAL5, ST3GAL6, ST6GALNAC2, ST8SIA4, STAC2, STAG1, STAG2, STARD10, STARD13,
STARD4, STARD9, STAT1, STAT2, STAT3, STAT6, STAU2, STC2, STEAP2, STIL, STIM1, STIM2, STIMATE, STIMATE-MUSTN1, STK10, STK11, STK24, STK25, STK26, STK32B, STK32C, STK35, STK40, STKLD1, STMN1,
STMN3, STMP1, STN1, STOML1, STOML2, STON2, STOX1, STOX2, STPG1, STRA6, STRADA, STRADB, STRBP, STRC, STRIP2, STRN, STRN3, STRN4, STUB1, STUM, STX11, STX16, STX16-NPEPL1, STX18, STX1A,
STX3, STX6, STX8, STXBP1, STXBP2, STXBP5, STXBP6, STYX, SUB1, SUCLG2, SUCO, SUGCT, SULF2, SULT1C2, SUMF1, SUMO2, SUN1, SUPT3H, SUPT4H1, SUPT5H, SUPT7L, SURF1, SURF2, SURF4, SURF6,
SUSD4, SUSD6, SUV39H2, SUZ12, SVBP, SVIL, SVIP, SVOP, SYCE1L, SYCE3, SYCN, SYCP2, SYDE2, SYF2, SYMPK, SYNCRIP, SYNDIG1, SYNGAP1, SYNGR2, SYNGR3, SYNGR4, SYNJ1, SYNJ2, SYNPO, SYNPO2,
SYP, SYPL1, SYPL2, SYS1, SYS1-DBNDD2, SYTL1, SZRD1, SZT2, TAB1, TAB2, TAB3, TACC2, TACO1, TADA3, TAF10, TAF15, TAF5L, TAF6L, TAF8, TAF9, TAFA2, TAFA4, TAFAZZIN, TALDO1, TAMALIN,
TAMM41, TANGO2, TAOK1, TAOK2, TARBP1, TARS1, TASOR2, TASP1, TBC1D10B, TBC1D12, TBC1D13, TBC1D14, TBC1D16, TBC1D19, TBC1D22A, TBC1D25, TBC1D2B, TBC1D4, TBC1D5, TBC1D8, TBCA, TBCB, TBCC, TBCE, TBCEL,
TBKBP1, TBL3, TBPL1, TBX1, TBXAS1, TBXT, TCAF1, TCAP, TCEA1, TCEA2, TCEAL9, TCEANC, TCEANC2, TCF12, TCF19, TCF3, TCF4, TCF7, TCF7L2, TCOF1, TCP1, TCP11L2, TCTA, TCTN1, TDG,
TDH, TDP2, TDRKH, TDRP, TEAD1, TECPR2, TEDC1, TEF, TENM4, TENT2, TENT4A, TENT4B, TENT5B, TENT5C, TEP1, TESMIN, TET1, TEX10, TEX22, TEX261, TEX9, TFAM, TFAP2A, TFAP2C, TFAP4,
TFB1M, TFCP2, TFDP2, TFE3, TFEB, TFPI2, TFPT, TFRC, TGFB1, TGFB2, TGFB3, TGFBR1, TGFBR2, TGFBR3, TGFBR3L, TGIF1, TGIF2, TGOLN2, TGS1, THADA, THAP10, THAP12, THAP3, THAP4, THAP5,
THAP6, THAP7, THAP8, THBS3, THBS4, THEM4, THG1L, THOC5, THRAP3, THSD4, THSD7A, THUMPD3, TIA1, TIAM1, TIGAR, TIGD1, TIGD4, TIMELESS, TIMM17A, TIMM22, TIMM44, TIMM50, TIMM8A, TIMMDC1, TIMP2,
TIPE1, TIPIN, TJAP1, TJP1, TJP3, TK1, TK2, TKFC, TLCD1, TLCD2, TLCD3A, TLCD3B, TLCD4, TLCD4-RWDD3, TLCD5, TLE1, TLE2, TLE3, TLE5, TLE6, TLK1, TLK2, TLNRD1, TLR5, TLX1,
TM7SF2, TM7SF3, TM9SF1, TMBIM1, TMBIM4, TMBIM6, TMC5, TMC7, TMCC2, TMED10, TMED3, TMED4, TMED5, TMEM105, TMEM108, TMEM11, TMEM116, TMEM117, TMEM120A, TMEM120B, TMEM121B, TMEM126A, TMEM130, TMEM134, TMEM144,
TMEM145, TMEM147, TMEM14B, TMEM14C, TMEM161B, TMEM164, TMEM167B, TMEM170A, TMEM170B, TMEM179B, TMEM181, TMEM182, TMEM184A, TMEM184B, TMEM186, TMEM187, TMEM198, TMEM200B, TMEM208, TMEM219, TMEM222, TMEM223, TMEM232, TMEM234, TMEM242,
TMEM245, TMEM253, TMEM255B, TMEM256, TMEM256-PLSCR3, TMEM263, TMEM267, TMEM268, TMEM272, TMEM35B, TMEM37, TMEM38A, TMEM39A, TMEM39B, TMEM41A, TMEM41B, TMEM44, TMEM45A, TMEM50B, TMEM53, TMEM59, TMEM59L, TMEM62, TMEM63A, TMEM63C,
TMEM65, TMEM68, TMEM69, TMEM70, TMEM74B, TMEM79, TMEM87B, TMEM91, TMEM92, TMEM94, TMEM97, TMLHE, TMPO, TMSB10, TMSB4X, TMT1B, TMTC1, TMTC4, TMX2, TMX3, TNFAIP2, TNFAIP8, TNFRSF10C, TNFRSF11A, TNFRSF19,
TNFRSF21, TNIP1, TNK2, TNKS, TNNI3K, TNNT1, TNPO1, TNPO3, TNRC6A, TNRC6B, TNRC6C, TNS1, TOB1, TOB2, TOGARAM1, TOM1, TOM1L2, TOMM40, TOMM6, TONSL, TOP1MT, TOP2A, TOP2B, TOP3A, TOP3B,
TOR1A, TOR1AIP1, TOX4, TP53BP1, TP53BP2, TP53I13, TP53TG5, TPBG, TPD52, TPGS1, TPGS2, TPK1, TPM1, TPM4, TPP1, TPP2, TPR, TPRG1L, TPRN, TPST1, TPT1, TRA2B, TRABD, TRABD2A, TRABD2B,
TRAF2, TRAF4, TRAF6, TRAJ7, TRAK1, TRAK2, TRAM1, TRAM1L1, TRAPPC10, TRAPPC13, TRAPPC14, TRAPPC9, TRDMT1, TRERF1, TRIAP1, TRIB1, TRIB3, TRIM15, TRIM16L, TRIM2, TRIM23, TRIM24, TRIM25, TRIM26, TRIM28,
TRIM3, TRIM31, TRIM32, TRIM37, TRIM39, TRIM41, TRIM5, TRIM52, TRIM59, TRIM62, TRIM65, TRIM69, TRIM9, TRIP12, TRIP4, TRIP6, TRIR, TRMT1, TRMT10B, TRMT11, TRMT112, TRMT2A, TRMU, TRNAU1AP, TRNT1,
TRPC3, TRPM4, TRPS1, TSACC, TSC2, TSC22D1, TSC22D4, TSEN2, TSEN34, TSEN54, TSGA10, TSHZ2, TSHZ3, TSKU, TSLIG1, TSLIG3C, TSNARE1, TSNAXIP1, TSPAN10, TSPAN14, TSPAN15, TSPAN3, TSPAN31, TSPAN5, TSPAN9,
TSR1, TSSK3, TST, TSTD1, TTBK2, TTC14, TTC16, TTC17, TTC19, TTC21A, TTC21B, TTC28, TTC3, TTC34, TTC39B, TTC4, TTC5, TTC9, TTC9C, TTF2, TTI2, TTL, TTLL12, TTLL13, TTLL4,
TTLL5, TTLL6, TTYH2, TUB, TUBA1A, TUBA1C, TUBA4A, TUBB, TUBB2B, TUBB3, TUBB4A, TUBB4B, TUBG1, TUBGCP2, TUBGCP3, TUFM, TULP3, TULP4, TUNAR, TUSC1, TUSC3, TUT4, TUT7, TVP23B, TVP23C,
TWF1, TWF2, TWIST2, TXLNA, TXLNG, TXN, TXN2, TXNDC11, TXNDC17, TXNDC5, TXNIP, TXNL1, TXNL4A, TXNL4B, TXNRD1, TYK2, TYMS, TYSND1, TYW1B, TZMP1, U2AF1L4, UACA, UBA2, UBA52, UBA6,
UBAC2, UBALD1, UBALD2, UBAP2, UBB, UBC, UBE2A, UBE2B, UBE2D3, UBE2E1, UBE2E3, UBE2J2, UBE2K, UBE2L3, UBE2M, UBE2O, UBE2Q1, UBE2R2, UBE2S, UBE2T, UBE2V1, UBE2W, UBE2Z, UBE3A, UBE3B,
UBE3C, UBE4A, UBE4B, UBFD1, UBL3, UBL4A, UBL7, UBN2, UBOX5, UBQLN4, UBR5, UBTD2, UBTF, UBXN11, UBXN4, UCK1, UCP2, UEVLD, UFL1, UFSP2, UGGT1, UGP2, UHMK1, UHRF1, UIMC1,
ULBP1, ULBP2, ULK3, ULK4, UNC13A, UNC45A, UNC5B, UNC80, UNC93B1, UNG, UNKL, UPF3A, UPK3BL1, UPP2, UPRT, UQCC4, UQCC6, UQCRC1, UQCRQ, URB2, URGCP, URI1, URM1, USB1, USF3,
USP10, USP11, USP12, USP14, USP15, USP2, USP20, USP21, USP22, USP25, USP27X, USP31, USP32, USP34, USP35, USP39, USP4, USP40, USP43, USP44, USP45, USP47, USP51, USP8, USP9X,
USPL1, UST, UTP14A, UTP18, UTP25, UTP3, UTP4, UTRN, UTS2B, VAMP3, VAPA, VASP, VAT1, VAV2, VAV3, VAX2, VCAN, VCF1, VCL, VCP, VCPKMT, VDAC1, VDAC2, VDAC3, VDR,
VEGFA, VEZF1, VGF, VGLL4, VIM, VIPR2, VIRMA, VKORC1, VLDLR, VMA12, VMA21, VMP1, VOPP1, VPS13A, VPS13B, VPS26A, VPS26C, VPS28, VPS33A, VPS35, VPS35L, VPS36, VPS37A, VPS37B, VPS37D,
VPS53, VPS54, VPS9D1, VRTN, VSIG10, VSNL1, VSTM2A, VTI1A, VWA5B2, VWA7, WAC, WARS1, WASF1, WASF2, WASF3, WASHC2A, WASHC2C, WASHC3, WASHC5, WBP11, WBP1L, WBP2, WBP4, WDCP, WDFY1,
WDFY3, WDHD1, WDPCP, WDR1, WDR11, WDR12, WDR20, WDR25, WDR26, WDR27, WDR31, WDR37, WDR43, WDR45, WDR5, WDR55, WDR59, WDR62, WDR73, WDR81, WDR82, WDR86, WDR87, WDR89, WDR91,
WDR93, WDTC1, WEE1, WFDC3, WHAMM, WHR1, WHRN, WIPI1, WLS, WNT1, WNT10B, WNT7A, WNT9A, WSB1, WSB2, WT1, WTIP, WWC1, WWTR1, XBP1, XKR6, XKR9, XPNPEP1, XPO1, XPO5,
XPO7, XPOT, XRCC1, XRCC2, XRCC6, XXYLT1, XYLB, YAF2, YARS1, YARS2, YBEY, YBX3, YES1, YIF1A, YJU2, YJU2B, YKT6, YME1L1, YPEL2, YPEL3, YPEL4, YPEL5, YRDC, YTHDF1, YTHDF2,
YWHAE, YWHAG, YWHAH, YWHAQ, YWHAZ, YY1, ZBED11, ZBED4, ZBED8L, ZBTB1, ZBTB12, ZBTB14, ZBTB17, ZBTB18, ZBTB20, ZBTB25, ZBTB34, ZBTB37, ZBTB38, ZBTB4, ZBTB40, ZBTB41, ZBTB44, ZBTB45, ZBTB49,
ZBTB7A, ZBTB7B, ZBTB7C, ZBTB8B, ZBTB9, ZC2HC1C, ZC3H12A, ZC3H15, ZC3H18, ZC3H6, ZC3H7A, ZC3H7B, ZCCHC2, ZCCHC24, ZCCHC4, ZCCHC8, ZCRB1, ZCWPW1, ZDHHC1, ZDHHC12, ZDHHC13, ZDHHC14, ZDHHC16, ZDHHC17, ZDHHC22,
ZDHHC23, ZDHHC24, ZDHHC3, ZDHHC6, ZDHHC8, ZDHHC9, ZEB1, ZEB2, ZER1, ZFAND2B, ZFAND3, ZFAND4, ZFAND6, ZFHX4, ZFP1, ZFP14, ZFP30, ZFP36, ZFP36L1, ZFP36L2, ZFP62, ZFP64, ZFP69, ZFP69B, ZFP90,
ZFPM1, ZFPM2, ZFR, ZFTRAF1, ZFX, ZFYVE16, ZFYVE26, ZFYVE9, ZGRF1, ZHX3, ZKSCAN2, ZKSCAN3, ZKSCAN4, ZKSCAN5, ZMIZ1, ZMIZ2, ZMPSTE24, ZMYM2, ZMYM3, ZMYM4, ZMYM5, ZMYND19, ZNF10, ZNF106, ZNF121,
ZNF133, ZNF140, ZNF146, ZNF155, ZNF16, ZNF160, ZNF180, ZNF182, ZNF189, ZNF19, ZNF205, ZNF211, ZNF212, ZNF213, ZNF217, ZNF219, ZNF221, ZNF225, ZNF226, ZNF227, ZNF230, ZNF233, ZNF234, ZNF24, ZNF248,
ZNF25, ZNF260, ZNF267, ZNF275, ZNF276, ZNF280D, ZNF281, ZNF284, ZNF285, ZNF292, ZNF296, ZNF3, ZNF318, ZNF319, ZNF321P, ZNF322, ZNF324, ZNF324B, ZNF329, ZNF331, ZNF334, ZNF335, ZNF341, ZNF343, ZNF358,
ZNF382, ZNF384, ZNF385A, ZNF385B, ZNF395, ZNF396, ZNF398, ZNF408, ZNF410, ZNF417, ZNF420, ZNF425, ZNF428, ZNF438, ZNF440, ZNF444, ZNF451, ZNF470, ZNF48, ZNF487, ZNF488, ZNF490, ZNF497, ZNF503, ZNF507,
ZNF511, ZNF511-PRAP1, ZNF512, ZNF512B, ZNF513, ZNF517, ZNF521, ZNF524, ZNF526, ZNF529, ZNF540, ZNF546, ZNF549, ZNF555, ZNF562, ZNF564, ZNF565, ZNF568, ZNF569, ZNF570, ZNF572, ZNF573, ZNF574, ZNF576, ZNF579,
ZNF580, ZNF581, ZNF584, ZNF585B, ZNF593, ZNF594, ZNF596, ZNF606, ZNF607, ZNF608, ZNF616, ZNF620, ZNF625, ZNF625-ZNF20, ZNF628, ZNF630, ZNF639, ZNF641, ZNF644, ZNF652, ZNF653, ZNF655, ZNF664, ZNF672, ZNF674,
ZNF687, ZNF688, ZNF689, ZNF691, ZNF696, ZNF7, ZNF703, ZNF704, ZNF706, ZNF709, ZNF710, ZNF711, ZNF717, ZNF74, ZNF740, ZNF747, ZNF76, ZNF768, ZNF770, ZNF771, ZNF774, ZNF775, ZNF780A, ZNF782, ZNF784,
ZNF786, ZNF787, ZNF789, ZNF79, ZNF791, ZNF792, ZNF8, ZNF805, ZNF816, ZNF821, ZNF823, ZNF827, ZNF829, ZNF836, ZNF839, ZNF846, ZNF860, ZNF862, ZNFX1, ZNRD2, ZNRF1, ZNRF2, ZPR1, ZSCAN10, ZSCAN12,
ZSCAN18, ZSCAN2, ZSCAN20, ZSCAN21, ZSCAN5A, ZSWIM3, ZSWIM6, ZYG11A, ZYG11B, ZYX, ZZZ3
